Organism: Xenopus tropicalis
Source: Gene Ontology annotations
Aspect: molecular function
Evidence codes: IBA biological aspect of ancestor; IDA direct assay

Genes annotated directly (1):
- XB5950141 (uncharacterized XB5950141): enables, IDA PMID:28576883; IBA

Genes annotated directly: enables, IBA (15):
LOC100489248, LOC100490189, LOC100493511, LOC100496251, LOC101730880, LOC101730911, LOC101734221, LOC105946870, LOC105947023, LOC116408257, LOC116409496, LOC116409788, LOC116410516, LOC116411000, ttll3

GO term: protein-glycine ligase activity, initiating
Catalysis of the posttranslational transfer of a glycine residue to the gamma-carboxyl group(s) of one or more specific glutamate residues on a target protein.
Identifier: GO:0070736
Synonyms: protein glycylase activity, initiating
Parent terms: is a protein-glycine ligase activity
